Organism: Mus musculus
Source: Alliance of Genome Resources curated wild-type expression
Aspect: anatomical structure

Genes expressed here (27):
- Acvr1 (activin A receptor, type 1): (TS22, RNA in situ) PMID:33217406; (TS21, RNA in situ) PMID:33217406; 1 more
- Angptl1 (angiopoietin-like 1): (TS25, RT-PCR) PMID:41145595
- Bcat1 (branched chain aminotransferase 1, cytosolic): (TS25, RT-PCR) PMID:41145595
- Ccn3 (cellular communication network factor 3): (TS25, RT-PCR) PMID:41145595
- Dlk1 (delta like non-canonical Notch ligand 1): (TS25, RT-PCR) PMID:41145595
- Evx2 (even-skipped homeobox 2): (TS21, RNA in situ) PMID:7579515
- Galnt5 (polypeptide N-acetylgalactosaminyltransferase 5): (TS25, RT-PCR) PMID:41145595
- Gdf5 (growth differentiation factor 5): (TS21, RNA in situ) PMID:20034107
- Has2 (hyaluronan synthase 2): (TS25, RT-PCR) PMID:41145595
- Hoxd13 (homeobox D13): (TS21, RNA in situ) PMID:7579515
- Irx1 (Iroquois homeobox 1): (TS21, RNA in situ) PMID:20408909; (TS20, RNA in situ) PMID:20408909
- Irx2 (Iroquois homeobox 2): (TS20, RNA in situ) PMID:20408909; (TS21, RNA in situ) PMID:20408909
- Itm2a (integral membrane protein 2A): (TS25, RT-PCR) PMID:41145595
- Kcnd2 (potassium voltage-gated channel, Shal-related family, member 2): (TS23, RNA in situ) PMID:21267068
- Ltv1 (LTV1 ribosome biogenesis factor): (TS23, RNA in situ) PMID:21267068
- Matn1 (matrilin 1, cartilage matrix protein): (TS23, RNA in situ) PMID:21267068
- Papss2 (3'-phosphoadenosine 5'-phosphosulfate synthase 2): (TS23, RNA in situ) PMID:21267068
- Reep3 (receptor accessory protein 3): (TS23, RNA in situ) PMID:21267068
- Rian (RNA imprinted and accumulated in nucleus): (TS25, RT-PCR) PMID:41145595
- Robo1 (roundabout guidance receptor 1): (TS23, RNA in situ) PMID:11472852; (TS22, RNA in situ) PMID:11472852
- Robo2 (roundabout guidance receptor 2): (TS23, RNA in situ) PMID:11472852; (TS22, RNA in situ) PMID:11472852
- Sall1 (spalt like transcription factor 1): (TS21, RNA in situ) PMID:11231076
- Six1 (sine oculis-related homeobox 1): (TS23, RNA in situ) PMID:21267068
- Sox9 (SRY (sex determining region Y)-box 9): (TS20, RNA in situ) PMID:26685160; (TS20, RNA in situ) PMID:21896736
- Ssc5d (scavenger receptor cysteine rich family, 5 domains): (TS25, RT-PCR) PMID:41145595
- Stxbp6 (syntaxin binding protein 6 (amisyn)): (TS23, RNA in situ) PMID:21267068
- Tmem97 (transmembrane protein 97): (TS23, RNA in situ) PMID:21267068

Further genes annotated to more specific terms (257):
Lpar4, Hs3st1, Loxl3, Flnb, Mir292, Mtss2, Caly, Mir700, Zc3h7a, Ss18l2, Hand2, Hes1, Plcd1, Bnip3, Daam2, Creb5, Serpine2, Pebp4, Col9a1, Rasl11b, Foxf2, Rab28, Eln, Fmod, Ier5l,
Mir34b, Thbd, Tns3, Supt16, Mir671, Prrx1, Camkv, Emp3, Dbx2, Cpm, Mir770, Mir434, Fry, Scrg1, Cenps, Rab11fip4, Spmip6, Smagp, Fat3, Btbd3, Lmbrd2, Il16, Chst15, P4ha3, Mef2c,
Rara, Hoxa13, Mir350, Gm5648, Fam91a1, Por, Stat3, Sox4, Plcg2, Enpp2, Col2a1, Mettl22, Fzd9, Runx1, Mycl, Wnk4, Marchf2, Zfp469, Sult1c2, Tnc, Crispld1, Nrk, Atosa, Dkk3, Sorbs2,
Thsd4, Nans, Ncmap, Prickle1, Clca3a1, Sned1, Pabir2, Klk7, Cldn11, Foxp4, Gstt3, Tle2, E330013P04Rik, Crygd, Sox8, Hip1r, Phf14, Nog, Trmt10c, Haus4, Scx, Sdc4, Htra1, Col9a3, Utrn,
Sema3d, Rimklb, Chad, Asb4, Trps1, Trpv4, Pdzrn4, Cdkl4, Slc29a1, Plekhb1, Runx2, Emx2, Mia, Tcam1, Wscd2, Grin2a, Cthrc1, Copb1, Gdf10, Foxc2, Cdh2, Olfml2b, Ptch1, Efnb1, Epha7,
Fgfrl1, Fsd2, Mir501, Col8a1, Foxp1, Gli1, Fbln2, Serinc5, Tox, Fkbp9, Lars1, Pou3f3, Gpc4, Foxc1, Tcf7l2, Brpf3, Zscan26, Mmp8, Matn3, Pamr1, Mn1, Slc44a1, Col19a1, Cytl1, Col15a1,
Irs2, Cspg4, Rhpn1, Rarg, Erg, Hsd17b4, Itgb8, Thsd7a, Hs6st2, Egfr, Tex48, Ntm, Lrrtm1, Podn, Pcdh11x, Kcnmb1, Fibin, Jun, Col9a2, Spats2l, Foxq1, Cngb1, Pcsk6, Pde8b, Kcnmb4,
Gale, Zfhx3, Nr2f2, Mapk8ip2, Gpc1, Peli2, Slc27a1, Nexmif, Sema6a, Pth1r, Gli3, Mir499, Eme1, Nedd9, Zim1, Hs3st3a1, 2310057M21Rik, Mir300, Man1a, Ndrg2, Slc35e3, Adam12, Unc5a, Bmp3, Foxp2,
Disp1, Runx3, Ihh, Aqp1, Acot6, Mir140, Jdp2, Tmem50b, Itga11, Uhrf1, Smoc1, Adam32, Bcl9l, Mir485, Pdk1, Adamts15, Stard3nl, Cebpz, Hmga2, Osr1, Extl1, Bmp5, Paral1, Tnmd, Esx1,
Ndufb11b, Cdh13, H2-T22, Slc7a3, Chrd, Cmtm5, Mllt3, Slc38a2, Mrps18c, Wwp2, Col27a1, Epb41l1, Scn5a, Col10a1, Tns2, Cnmd, Grin3a, Lurap1l, Tcp11l2, Abtb2, Ccn2, Itpr3, Meox2, Zc3h18, Cit,
Col4a6, Klf2, Clcn2, Slc26a2, Ppargc1a, Ism1, Tgfbi

Structure: hindlimb digit 3
Identifier: EMAPA:17466
Parent terms: is a hindlimb digit; is a limb digit 3
Child terms with annotated genes: hindlimb digit 3 mesenchyme (56); hindlimb digit 3 skin (5); hindlimb digit 3 metatarsal (120); hindlimb digit 3 phalanx (163); hindlimb digit 3 interphalangeal joint (1)
